Organism: Homo sapiens
Source: ChEA3 tissue library, brain
Content: genes co-expressed with the factor in samples of this tissue

Co-expressed genes (300):
DPP7 BSG BTBD2 PCSK1N MAP1LC3A ABHD8 CTSD NPDC1 PNPLA6 FASTK IGSF8 GRINA AGAP3 SCAF1 FKBP8 ABHD12 APLP1 ATP6V0E2 TESK1 CAPNS1 TMEM259 GDI1 YPEL3 SH3GLB2 MLF2
ARHGDIA MAFK PTGDS CDC42EP1 CLPTM1 ANAPC2 INTS1 NHERF2 TMEM59L HGS NACAD SUN2 ZNF358 GAS2L1 TMEM151A GUK1 SLC22A17 EVI5L TSC22D4 MAPK8IP1 PTPA RNF208 FBXO2 ATN1 FBXW5
ATP13A2 SHISA4 WBP2 CALY BIN1 BOK GRK2 ATP6AP1 RUSF1 NAPA PIP5K1C ZER1 MIB2 EGFL7 ITPK1 RHBDL1 RTL8C ACADVL DVL1 CIC LRRC4B LY6E IRF2BP1 KIFC2 PAQR6
CLIP2 MAPRE3 ACAP3 RUSC2 RP11-295K3.1 TNK2 RAB11B PRKCSH GIT1 MAF1 PALM PNPLA2 ROGDI CARMIL2 CSRP1 LY6H KLC2 MAP2K2 TGFBR3L MBOAT7 HIP1R GIPC1 ITM2C LMTK3 ARFGAP1
SNRNP70 CCDC85B OGFR HAPLN2 TLE5 SNCB PRKACA PLEKHB1 CEND1 SEMA3B NOXA1 MAPK3 SBF1 USF2 RHBDD2 AJM1 FLOT1 SIRT2 ADGRL1 PLD3 COPE PPP1R12C CPLX1 PRRC2A NSMF
CLIP3 TNFSF12 CEP170B CLTB UBALD1 PLEKHM2 PRDX5 PRR36 NUCB1 PRRT1 ARHGDIG GPX4 PPP6R1 APBB1 ABCA2 HHATL PLXNB3 STMN3 NDUFV1 BEGAIN RAB1B PRKAR1B OGDH PIN1 MAPK8IP3
HDAC5 ZMIZ2 LGI3 TBC1D17 PPP2R5B IDUA DGKZ SGTA MT-ND1 GSK3A USP20 CTXN1 KLHDC3 DNAJB2 ABTB1 ASPDH MGRN1 ARHGAP23 INF2 FXYD1 CMTM5 LHPP TOM1L2 REEP2 ASPHD1
PLPPR2 ENTPD6 AP2A1 CAPN1 RPS6KA4 MTSS2 TMEM132A MT-ND4L PTGES2 CST3 HPCAL1 ARHGEF17 HR GGT7 TUBB4A CLUH TFE3 ADORA1 ABHD17A MINK1 RAB5C GJC2 HSPB8 CD81 MAP3K10
NFIC MAPK8IP2 MAG SNTA1 ADAP1 EFHD1 ADGRB2 ADAM15 PDIA2 PDZD4 SEPTIN5 ARF5 MGAT5B NBL1 NRXN2 ALDOA ABCA3 ARRDC2 GDF1 RAB3A GSN TICAM1 DTX3 NR1H2 GPAA1
TNS2 ACTR1B SELENOW COL9A2 ACO2 USP5 DMPK CLEC2L CRYAB APOD GPRC5B CTIF CTSF BRSK1 NDRG1 AIFM3 LENG8 SLC25A23 PLEC MAP4 TMEM240 CAMSAP3 HDAC10 LIMK1 SIN3B
FAM219A TTYH2 TMCC2 ACTN4 GPS1 DMTN TOLLIP RGS11 TAOK2 NRSN2 RUNDC3A VSIR JPH3 PANX2 TTC9B ASPNAT DBNDD2 EEF1A2 SYN1 CDK18 ZNF865 P4HTM ZBTB47 CACNG7 ASIC3
RASD1 GRIK5 AP2M1 GNA11 RABAC1 RAB4B RNF220 GNAS RIPOR1 SPNS2 RNASE1 AGT CADM4 NCOR2 PPP1R14A IZUMO4 CAMTA2 HID1 PC PACS2 SREBF2 TPD52L2 SMARCD3 UNC5A PPP1R9B

Transcription factor: GLI4 (GLI family zinc finger 4)
